# Ectromelia virus ERPV serine/tyrosine phosphatase

Organism: Homo sapiens
Source: Enrichr library Virus-Host PPI P-HIPSTer 2020
Set type: human proteins that interact, or are predicted to interact, with a virus or viral protein
Resource: http://phipster.org/

Genes (14):
- BRCA1 (BRCA1 DNA repair associated)
- CDK2 (cyclin dependent kinase 2)
- EGFR (epidermal growth factor receptor)
- GRB2 (growth factor receptor bound protein 2)
- SFN (stratifin)
- SRC (SRC proto-oncogene, non-receptor tyrosine kinase)
- STAT1 (signal transducer and activator of transcription 1)
- STAT3 (signal transducer and activator of transcription 3)
- YWHAB (tyrosine 3-monooxygenase/tryptophan 5-monooxygenase activation protein beta)
- YWHAE (tyrosine 3-monooxygenase/tryptophan 5-monooxygenase activation protein epsilon)
- YWHAG (tyrosine 3-monooxygenase/tryptophan 5-monooxygenase activation protein gamma)
- YWHAH (tyrosine 3-monooxygenase/tryptophan 5-monooxygenase activation protein eta)
- YWHAQ (tyrosine 3-monooxygenase/tryptophan 5-monooxygenase activation protein theta)
- YWHAZ (tyrosine 3-monooxygenase/tryptophan 5-monooxygenase activation protein zeta)
